GO term: inositol phosphate biosynthetic process
Species: Homo sapiens
Database: Gene Ontology annotations
Description: The chemical reactions and pathways resulting in the formation of an inositol phosphate, 1,2,3,4,5,6-cyclohexanehexol, with one or more phosphate groups attached.
Identifier: GO:0032958
Synonyms: inositol phosphate anabolism; inositol phosphate biosynthesis; inositol phosphate formation; inositol phosphate synthesis
Parent terms: is a inositol phosphate metabolic process; is a polyol biosynthetic process; is a organophosphate biosynthetic process
Child terms with annotated genes: inositol trisphosphate biosynthetic process (1)
Aspect: biological process
Evidence codes: IBA biological aspect of ancestor; IDA direct assay; IEA electronic annotation

Genes annotated directly (4):
- IPPK (inositol-pentakisphosphate 2-kinase): involved in, IBA
- IP6K3 (inositol hexakisphosphate kinase 3): acts upstream of or within, IDA PMID:11502751 | involved in, IEA; IBA
- PPIP5K2 (diphosphoinositol pentakisphosphate kinase 2): involved in, IBA
- PPIP5K1 (diphosphoinositol pentakisphosphate kinase 1): involved in, IBA

Genes annotated directly: involved in, IEA; IBA (6):
- ITPKA (inositol-trisphosphate 3-kinase A)
- IP6K1 (inositol hexakisphosphate kinase 1)
- IPMK (inositol polyphosphate multikinase)
- IP6K2 (inositol hexakisphosphate kinase 2)
- ITPKC (inositol-trisphosphate 3-kinase C)
- ITPKB (inositol-trisphosphate 3-kinase B)

Further genes annotated to more specific terms (1):
- SCP2 (sterol carrier protein 2)
